Gene set: Cardiac dysrhythmias
Species: Homo sapiens
Database: Enrichr library PheWeb 2019
Set type: genes mapped to variants associated with a trait
Resource: http://pheweb.sph.umich.edu/

Genes (30):
- SGCZ (sarcoglycan zeta)
- AMY1C (amylase alpha 1C)
- TLE3 (TLE family member 3, transcriptional corepressor)
- TAF8 (TATA-box binding protein associated factor 8)
- NFATC1 (nuclear factor of activated T cells 1)
- HS3ST2 (heparan sulfate-glucosamine 3-sulfotransferase 2)
- TBX4 (T-box transcription factor 4)
- LRRC25 (leucine rich repeat containing 25)
- CDH9 (cadherin 9)
- FAM13B (family with sequence similarity 13 member B)
- WNT8A (Wnt family member 8A)
- ARHGEF15 (Rho guanine nucleotide exchange factor 15)
- AC187652.1
- AL133318.1
- NRG3 (neuregulin 3)
- PKD2L2 (polycystin 2 like 2, transient receptor potential cation channel)
- PCDH7 (protocadherin 7)
- CPNE4 (copine 4)
- OSTN (osteocrin)
- PSAT1 (phosphoserine aminotransferase 1)
- ENPP7 (ectonucleotide pyrophosphatase/phosphodiesterase 7)
- DLGAP2 (DLG associated protein 2)
- PDE2A (phosphodiesterase 2A)
- TRIM2 (tripartite motif containing 2)
- NEGR1 (neuronal growth regulator 1)
- DCAF6 (DDB1 and CUL4 associated factor 6)
- UBR3 (ubiquitin protein ligase E3 component n-recognin 3)
- CNTN5 (contactin 5)
- ZNF699 (zinc finger protein 699)
- ZNF559 (zinc finger protein 559)
